# putrescine transport

Organism: Bos taurus
Source: Gene Ontology annotations
Aspect: biological process
Evidence codes: IEA electronic annotation; ISS sequence or structural similarity

The directed movement of putrescine into, out of or within a cell, or between cells, by means of some agent such as a transporter or pore. Putrescine is 1,4-diaminobutane, the polyamine formed by decarboxylation of ornithine and the metabolic precursor of spermidine and spermine.

Genes annotated directly (4):
- ATP13A3 (ATPase 13A3): involved in, IEA
- SLC22A1 (solute carrier family 22 member 1): involved in, ISS; IEA
- SLC22A2 (solute carrier family 22 member 2): involved in, IEA
- SLC47A1 (solute carrier family 47 member 1): involved in, IEA

Identifier: GO:0015847
Parent terms: is a polyamine transport
